Organism: Homo sapiens
Source: Harmonizome dataset HMDB Metabolites of Enzymes
Set type: metabolite
Association: protein-metabolite associations by manual literature curation
Measurement: association by literature curation

Genes (34):
- PNPLA3 (patatin like domain 3, 1-acylglycerol-3-phosphate O-acyltransferase)
- PLB1 (phospholipase B1)
- DGAT1 (diacylglycerol O-acyltransferase 1)
- PNLIPRP1 (pancreatic lipase related protein 1)
- CES1 (carboxylesterase 1)
- APOA5 (apolipoprotein A5)
- MTTP (microsomal triglyceride transfer protein)
- APOB (apolipoprotein B)
- APOC3 (apolipoprotein C3)
- APOA4 (apolipoprotein A4)
- CPT2 (carnitine palmitoyltransferase 2)
- SLC27A1 (solute carrier family 27 member 1)
- CPT1B (carnitine palmitoyltransferase 1B)
- LIPC (lipase C, hepatic type)
- CPT1A (carnitine palmitoyltransferase 1A)
- APOE (apolipoprotein E)
- PNLIPRP2 (pancreatic lipase related protein 2 (gene/pseudogene))
- MOGAT3 (monoacylglycerol O-acyltransferase 3)
- LIPG (lipase G, endothelial type)
- MOGAT2 (monoacylglycerol O-acyltransferase 2)
- DGAT2 (diacylglycerol O-acyltransferase 2)
- MOGAT1 (monoacylglycerol O-acyltransferase 1)
- LIPF (lipase F, gastric type)
- CETP (cholesteryl ester transfer protein)
- PNPLA4 (patatin like domain 4, phospholipase and triacylglycerol lipase)
- MGLL (monoglyceride lipase)
- LIPE (lipase E, hormone sensitive type)
- APOA1 (apolipoprotein A1)
- LPL (lipoprotein lipase)
- PNLIP (pancreatic lipase)
- LIPA (lipase A, lysosomal acid type)
- P4HB (prolyl 4-hydroxylase subunit beta)
- CD36 (CD36 molecule (CD36 blood group))
- CEL (carboxyl ester lipase)

Set: TG(20:1(11Z)/22:2(13Z,16Z)/22:1(13Z))
Link: http://www.hmdb.ca/metabolites/HMDB50682
